Organism: Homo sapiens
Source: CellMarker 2.0
Tissue: Placenta
Condition: normal

Marker genes (3):
- LIMCH1 (LIM and calponin homology domains 1): review (PMID 30312585)
- FLT1 (fms related receptor tyrosine kinase 1): review (PMID 30312585)
- TAP1 (transporter 1, ATP binding cassette subfamily B member): review (PMID 30312585)

Cell type: Placental tissue cell, Placenta
Papers: Placental transcriptional and histologic subtypes of normotensive fetal growth restriction are comparable to preeclampsia. American journal of obstetrics and gynecology 2019 (PMID 30312585)
